Organism: Schizosaccharomyces pombe
Source: PomBase single-locus phenotype annotations (part 1 of 3)

Genes whose perturbation gives this phenotype (943):
- aar2: aar2delta (deletion, cell growth assay) PMID:37787768
- abc2: abc2delta (deletion, cell growth assay) PMID:37787768
- abc4: abc4delta (deletion, cell growth assay) PMID:37787768
- abz2: abz2delta (deletion, cell growth assay) PMID:37787768
- acb1: acb1delta (deletion, cell growth assay) PMID:37787768
- acl2: acl2delta (deletion, cell growth assay) PMID:37787768
- adi1: adi1delta (deletion, cell growth assay) PMID:37787768
- adl1: adl1delta (deletion, cell growth assay) PMID:37787768
- adn3: adn3delta (deletion, cell growth assay) PMID:37787768
- afg1: afg1delta (deletion, cell growth assay) PMID:37787768
- ago1: ago1delta (deletion, cell growth assay) PMID:37787768
- aim21: aim21delta (deletion, cell growth assay) PMID:37787768
- air1: air1delta (deletion, cell growth assay) PMID:37787768
- alb1: alb1delta (deletion, cell growth assay) PMID:37787768
- alm1 (nucleoporin Alm1): alm1delta (deletion, cell growth assay) PMID:37787768
- alp31: alp31delta (deletion, cell growth assay) PMID:37787768
- aly1: aly1delta (deletion, cell growth assay) PMID:37787768
- aly2: aly2delta (deletion, cell growth assay) PMID:37787768
- amf1: amf1delta (deletion, cell growth assay) PMID:37787768
- amk2: amk2delta (deletion, cell growth assay) PMID:37787768
- amo1: amo1delta (deletion, cell growth assay) PMID:37787768
- ani1: ani1delta (deletion, cell growth assay) PMID:37787768
- apn2 (DNA-(apurinic or apyrimidinic site) lyase APN2): apn2delta (deletion, cell growth assay) PMID:37787768
- aps1: aps1delta (deletion, cell growth assay) PMID:37787768
- apt1: apt1delta (deletion, cell growth assay) PMID:37787768
- arg1: arg1delta (deletion, cell growth assay) PMID:37787768
- arg11: arg11delta (deletion, cell growth assay) PMID:37787768
- arg7: arg7delta (deletion, cell growth assay) PMID:37787768
- aru1: aru1delta (deletion, cell growth assay) PMID:37787768
- arv1: arv1delta (deletion, cell growth assay) PMID:37787768
- ase1: ase1delta (deletion, cell growth assay) PMID:37787768
- asn2: asn2delta (deletion, cell growth assay) PMID:37787768
- atd1: atd1delta (deletion, cell growth assay) PMID:37787768
- atf1 (Atf-CREB family transcription factor Atf1): atf1delta (deletion, cell growth assay) PMID:12221110
- atg1: atg1delta (deletion, cell growth assay) PMID:37787768
- atg10: atg10delta (deletion, cell growth assay) PMID:37787768
- atg101: atg101delta (deletion, cell growth assay) PMID:37787768
- atg11: atg11delta (deletion, cell growth assay) PMID:37787768
- atg12: atg12delta (deletion, cell growth assay) PMID:37787768
- atg13: atg13delta (deletion, cell growth assay) PMID:37787768
- atg14: atg14delta (deletion, cell growth assay) PMID:37787768
- atg16: atg16delta (deletion, cell growth assay) PMID:37787768
- atg17: atg17delta (deletion, cell growth assay) PMID:37787768
- atg1801: atg1801delta (deletion, cell growth assay) PMID:37787768
- atg1802: atg1802delta (deletion, cell growth assay) PMID:37787768
- atg1803: atg1803delta (deletion, cell growth assay) PMID:37787768
- atg2: atg2delta (deletion, cell growth assay) PMID:37787768
- atg24: atg24delta (deletion, cell growth assay) PMID:37787768
- atg2402: atg2402delta (deletion, cell growth assay) PMID:37787768
- atg3: atg3delta (deletion, cell growth assay) PMID:37787768
- atg4: atg4delta (deletion, cell growth assay) PMID:37787768
- atg43: atg43delta (deletion, cell growth assay) PMID:37787768
- atg44: atg44delta (deletion, cell growth assay) PMID:37787768
- atg5: atg5delta (deletion, cell growth assay) PMID:37787768
- atg7 (activating enzyme Atg7p): atg7delta (deletion, cell growth assay) PMID:37787768
- atg8: atg8delta (deletion, cell growth assay) PMID:37787768
- atg9: atg9delta (deletion, cell growth assay) PMID:37787768
- ath1: ath1delta (deletion, cell growth assay) PMID:37787768
- atp20: atp20delta (deletion, cell growth assay) PMID:37787768
- atp4: atp4delta (deletion, cell growth assay) PMID:37787768
- atp7: atp7delta (deletion, cell growth assay) PMID:37787768
- atx1: atx1delta (deletion, cell growth assay) PMID:37787768
- avt5: avt5delta (deletion, cell growth assay) PMID:37787768
- azr1: azr1delta (deletion, cell growth assay) PMID:37787768
- bag102: bag102delta (deletion, cell growth assay) PMID:37787768
- bcp1: bcp1+ (wild_type, Overexpression, cell growth assay) PMID:19229492
- bdf1: bdf1delta (deletion, cell growth assay) PMID:37787768
- bem46: bem46delta (deletion, cell growth assay) PMID:37787768
- bhd1: bhd1delta (deletion, cell growth assay) PMID:37787768
- bit61: bit61delta (deletion, cell growth assay) PMID:37787768
- bop1: bop1delta (deletion, cell growth assay) PMID:37787768
- bor1: bor1delta (deletion, cell growth assay) PMID:37787768
- brc1: brc1delta (deletion, cell growth assay) PMID:37787768
- bst1: bst1delta (deletion, cell growth assay) PMID:37787768
- btb2: btb2delta (deletion, cell growth assay) PMID:37787768
- btf3: btf3delta (deletion, cell growth assay) PMID:37787768
- btn1: btn1delta (deletion, cell growth assay) PMID:37787768
- bud23: bud23delta (deletion, cell growth assay) PMID:37787768
- bud6: bud6delta (deletion, cell growth assay) PMID:37787768
- bun107: bun107delta (deletion, cell growth assay) PMID:37787768
- bye1: bye1delta (deletion, cell growth assay) PMID:37787768
- caf1: caf1delta (deletion, cell growth assay) PMID:25375137
- cao1: cao1delta (deletion, cell growth assay) PMID:37787768
- cap1: cap1delta (deletion, cell growth assay) PMID:37787768
- car1: car1delta (deletion, cell growth assay) PMID:37787768
- car2: car2delta (deletion, cell growth assay) PMID:37787768
- cbh1: cbh1delta (deletion, cell growth assay) PMID:37787768
- cbp3: cbp3delta (deletion, cell growth assay) PMID:37787768
- cbp7: cbp7delta (deletion, cell growth assay) PMID:37787768
- cbp8 (protein Cbp8): cbp8delta (deletion, cell growth assay) PMID:37787768
- cbs2: cbs2delta (deletion, cell growth assay) PMID:37787768
- ccc2: ccc2delta (deletion, cell growth assay) PMID:37787768
- cch1 (calcium channel protein Cch1): cch1delta (deletion, cell growth assay) PMID:37787768
- ccq1: ccq1delta (deletion, cell growth assay) PMID:37787768
- cdk11: cdk11delta (deletion, cell growth assay) PMID:37787768
- cfh2: cfh2delta (deletion, cell growth assay) PMID:37787768
- chk1: chk1delta (deletion, cell growth assay) PMID:37787768
- cid12: cid12delta (deletion, cell growth assay) PMID:37787768
- cip2: cip2delta (deletion, cell growth assay) PMID:37787768
- cir2: cir2delta (deletion, cell growth assay) PMID:37787768
- cit1 (citrate synthase Cit1): cit1delta (deletion, cell growth assay) PMID:37787768
- clr4: clr4delta (deletion, cell growth assay) PMID:37787768
- clr5: clr5delta (deletion, cell growth assay) PMID:37787768
- cmc2: cmc1delta (deletion, cell growth assay) PMID:37787768
- cmk2: cmk2delta (deletion, cell growth assay) PMID:37787768
- cms1: cms1delta (deletion, cell growth assay) PMID:37787768
- coa1: coa1delta (deletion, cell growth assay) PMID:37787768
- coa3: coa3delta (deletion, cell growth assay) PMID:37787768
- coa4: coa4delta (deletion, cell growth assay) PMID:37787768
- coa5: coa5delta (deletion, cell growth assay) PMID:37787768
- coa6: coa6delta (deletion, cell growth assay) PMID:37787768
- coq5: coq5delta (deletion, cell growth assay) PMID:37787768
- coq7: coq7delta (deletion, cell growth assay) PMID:37787768
- cox12: cox12delta (deletion, cell growth assay) PMID:37787768
- cox16: cox16delta (deletion, cell growth assay) PMID:37787768
- cox18: cox18delta (deletion, cell growth assay) PMID:37787768
- cox20: cox20delta (deletion, cell growth assay) PMID:37787768
- cox24: cox24delta (deletion, cell growth assay) PMID:37787768
- cox5: cox5delta (deletion, cell growth assay) PMID:37787768
- cox8: cox8delta (deletion, cell growth assay) PMID:37787768
- cox9: cox9delta (deletion, cell growth assay) PMID:37787768
- cpc2: cpc2delta (deletion, cell growth assay) PMID:37787768
- cpp1: cpp1delta (deletion, cell growth assay) PMID:37787768
- cps3: cps3delta (deletion, cell growth assay) PMID:37787768
- crn1: crn1delta (deletion, cell growth assay) PMID:37787768
- crp79: crp79delta (deletion, cell growth assay) PMID:37787768
- csi1 (protein Csi1): csi1delta (deletion, cell growth assay) PMID:37787768
- csk1: csk1delta (deletion, cell growth assay) PMID:37787768
- csn4: csn4delta (deletion, cell growth assay) PMID:37787768
- csn5: csn5delta (deletion, cell growth assay) PMID:37787768
- csn71: csn71delta (deletion, cell growth assay) PMID:37787768
- ctf1: ctf1delta (deletion, cell growth assay) PMID:37787768
- cti1: cti1delta (deletion, cell growth assay) PMID:37787768
- ctl1: ctl1delta (deletion, cell growth assay) PMID:37787768
- ctu1: ctu1delta (deletion, cell growth assay) PMID:37787768
- ctu2: ctu2delta (deletion, cell growth assay) PMID:37787768
- cul3: cul3delta (deletion, cell growth assay) PMID:37787768
- cwf11: cwf11delta (deletion, cell growth assay) PMID:37787768
- cwf12: cwf12delta (deletion, cell growth assay) PMID:37787768
- cwf14: cwf14delta (deletion, cell growth assay) PMID:37787768
- cwf19: cwf19delta (deletion, cell growth assay) PMID:37787768
- cwf21: cwf21delta (deletion, cell growth assay) PMID:37787768
- cwh43: cwh43delta (deletion, cell growth assay) PMID:37787768
- cyc1: cyc1delta (deletion, cell growth assay) PMID:37787768
- cyc2: cyc2delta (deletion, cell growth assay) PMID:37787768
- cyp4: cyp4delta (deletion, cell growth assay) PMID:37787768
- cyt2 (cytochrome c1 heme lyase): cyt2delta (deletion, cell growth assay) PMID:37787768
- dad1: dad1delta (deletion, cell growth assay) PMID:37787768
- dad3: dad3delta (deletion, cell growth assay) PMID:37787768
- dao1: dao1delta (deletion, cell growth assay) PMID:37787768
- dbl2: dbl2delta (deletion, cell growth assay) PMID:37787768
- dbl3: dbl3delta (deletion, cell growth assay) PMID:37787768
- dbp3: dbp3delta (deletion, cell growth assay) PMID:37787768
- dcd1 (deoxycytidylate deaminase): dcd1delta (deletion, cell growth assay) PMID:37787768
- dcn1: dcn1delta (deletion, cell growth assay) PMID:37787768
- dcr2: dcr2delta (deletion, cell growth assay) PMID:37787768
- dcw1: dcw1delta (deletion, cell growth assay) PMID:37787768
- ddb1: ddb1delta (deletion, cell growth assay) PMID:37787768
- der1: der1delta (deletion, cell growth assay) PMID:37787768
- dfg501: dfg501delta (deletion, cell growth assay) PMID:37787768
- dhd1 (dihydrodiol dehydrogenase): dhd1delta (deletion, cell growth assay) PMID:37787768
- dhm2 (protein dhm2): dhm2delta (deletion, cell growth assay) PMID:37787768
- did2: did2delta (deletion, cell growth assay) PMID:37787768
- dis32: dis32delta (deletion, cell growth assay) PMID:37787768
- dlp1: dlp1delta (deletion, cell growth assay) PMID:37787768
- dom34: dom34delta (deletion, cell growth assay) PMID:37787768
- dpb4: dpb4delta (deletion, cell growth assay) PMID:37787768
- dph2: dph2delta (deletion, cell growth assay) PMID:37787768
- dph4 (diphthamide biosynthesis protein Dph4): dph4delta (deletion, cell growth assay) PMID:37787768
- dph5: dph5delta (deletion, cell growth assay) PMID:37787768
- dph6 (endoribonuclease): dph6delta (deletion, cell growth assay) PMID:37787768
- dph7: dph7delta (deletion, cell growth assay) PMID:37787768
- dre4: dre4delta (deletion, cell growth assay) PMID:37787768
- dsc1: dsc1delta (deletion, cell growth assay) PMID:37787768
- dsc4 (DSC E3 ubiquitin ligase complex subunit Dsc4): dsc4delta (deletion, cell growth assay) PMID:37787768
- dsd1: dsd1delta (deletion, cell growth assay) PMID:37787768
- dsk1 (SR protein-specific kinase Dsk1): dsk1delta (deletion, cell growth assay) PMID:37787768
- dss1 (proteasome regulatory particle lid subunit Dss1): dss1delta (deletion, cell growth assay) PMID:37787768
- dtd1: dtd1delta (deletion, cell growth assay) PMID:37787768
- duc2: duc2delta (deletion, cell growth assay) PMID:37787768
- duf89: duf89delta (deletion, cell growth assay) PMID:37787768
- dus2: dus2delta (deletion, cell growth assay) PMID:37787768
- eaf1: eaf1delta (deletion, cell growth assay) PMID:37787768
- eaf6: eaf6delta (deletion, cell growth assay) PMID:37787768
- eap1: eap1delta (deletion, cell growth assay) PMID:37787768
- ear1: ear1delta (deletion, cell growth assay) PMID:37787768
- ebs1: esl1delta (deletion, cell growth assay) PMID:37787768
- ect1: ect1delta (deletion, cell growth assay) PMID:37787768
- efm4: efm4delta (deletion, cell growth assay) PMID:37787768
- eft201: eft201delta (deletion, cell growth assay) PMID:37787768
- eft202: eft202delta (deletion, cell growth assay) PMID:37787768
- eif21: eif21delta (deletion, cell growth assay) PMID:37787768
- emc3: emc3delta (deletion, cell growth assay) PMID:37787768
- end3: end3delta (deletion, cell growth assay) PMID:37787768
- eng1: eng1delta (deletion, cell growth assay) PMID:37787768
- ept1: ept1delta (deletion, cell growth assay) PMID:37787768
- erg32: erg32delta (deletion, cell growth assay) PMID:37787768
- erg5: erg5delta (deletion, cell growth assay) PMID:37787768
- erv41: erv41delta (deletion, cell growth assay) PMID:37787768
- ess1: ess1delta (deletion, cell growth assay) PMID:37787768
- est1: est1delta (deletion, cell growth assay) PMID:37787768
- etf2 (electron transfer flavoprotein alpha subunit): etf2delta (deletion, cell growth assay) PMID:37787768
- eti1: eti1delta (deletion, cell growth assay) PMID:37787768
- exg3: exg3delta (deletion, cell growth assay) PMID:37787768
- exo1: exo1delta (deletion, cell growth assay) PMID:37787768
- fab1: fab1delta (deletion, cell growth assay) PMID:37787768
- fbp1: fbp1delta (deletion, cell growth assay) PMID:37787768
- fft2: fft2delta (deletion, cell growth assay) PMID:37787768
- fhl1: fhl1delta (deletion, cell growth assay) PMID:37787768
- fil1: fil1delta (deletion, cell growth assay) PMID:37787768; fil1delta (deletion, cell growth assay) PMID:33313903
- fin1: fin1delta (deletion, cell growth assay) PMID:37787768
- fit1: fit1delta (deletion, cell growth assay) PMID:37787768
- fkh2: fkh2delta (deletion, cell growth assay) PMID:37787768
- flx1 (FAD transporter): flx1delta (deletion, cell growth assay) PMID:37787768
- fmc1: fmc1delta (deletion, cell growth assay) PMID:37787768
- fml1: fml1delta (deletion, cell growth assay) PMID:37787768
- fnx1: fnx1delta (deletion, cell growth assay) PMID:37787768
- fra3: fra3delta (deletion, cell growth assay) PMID:37787768
- ftp105: hid1delta (deletion, cell growth assay) PMID:37787768
- fur4: fur4delta (deletion, cell growth assay) PMID:37787768
- fus1: fus1delta (deletion, cell growth assay) PMID:37787768
- fzr3: fzr3delta (deletion, cell growth assay) PMID:37787768
- gaf1: gaf1delta (deletion, cell growth assay) PMID:37787768
- gal7: gal7delta (deletion, cell growth assay) PMID:37787768
- gar2: gar2delta (deletion, cell growth assay) PMID:25375137
- gbs1: gbs1delta (deletion, cell growth assay) PMID:37787768
- gcn1: gcn1delta (deletion, cell growth assay) PMID:37787768
- gdh2: gdh2delta (deletion, cell growth assay) PMID:37787768
- gef1: gef1delta (deletion, cell growth assay) PMID:37787768
- gef2 (RhoGEF Gef2): gef2delta (deletion, cell growth assay) PMID:37787768
- gem1: gem1delta (deletion, cell growth assay) PMID:37787768
- gep3 (GTPase-like protein): gep3delta (deletion, cell growth assay) PMID:37787768
- gfh1: gfh1delta (deletion, cell growth assay) PMID:37787768
- gga21: gga21delta (deletion, cell growth assay) PMID:37787768
- gga22: gga22delta (deletion, cell growth assay) PMID:37787768
- ggt2 (gamma-glutamyltranspeptidase Ggt2): ggt2delta (deletion, cell growth assay) PMID:37787768; ggt2+ (wild_type, Overexpression, cell growth assay) PMID:15920625
- ght3: ght3delta (deletion, cell growth assay) PMID:37787768
- ght5: ght5delta (deletion, cell growth assay) PMID:37787768
- ght6: ght6delta (deletion, cell growth assay) PMID:37787768
- gid2: gid2delta (deletion, cell growth assay) PMID:37787768
- gid5: gid5delta (deletion, cell growth assay) PMID:37787768
- gid8: gid8delta (deletion, cell growth assay) PMID:37787768
- gir2: gir2delta (deletion, cell growth assay) PMID:37787768
- git5: git5delta (deletion, cell growth assay) PMID:37787768
- gls2: gls2delta (deletion, cell growth assay) PMID:37787768
- glt1: glt1delta (deletion, cell growth assay) PMID:37787768
- gmh4: gmh4delta (deletion, cell growth assay) PMID:37787768
- gms1: gms1delta (deletion, cell growth assay) PMID:37787768
- gnr1: gnr1delta (deletion, cell growth assay) PMID:37787768
- gor1: gor1delta (deletion, cell growth assay) PMID:37787768
- gpa2: gpa2delta (deletion, cell growth assay) PMID:37787768
- gpx1: gpx1delta (deletion, cell growth assay) PMID:37787768
- grx3: grx3+ (wild_type, Overexpression, cell growth assay) PMID:16258244
- gsa1: gsa1+ (wild_type, Overexpression, cell growth assay) PMID:12787490
- gsk3: gsk3delta (deletion, cell growth assay) PMID:37787768
- gst3: gst3+ (wild_type, Overexpression, cell growth assay) PMID:12151111
- gto1: gto1delta (deletion, cell growth assay) PMID:37787768
- gyp3: gyp3delta (deletion, cell growth assay) PMID:37787768
- hal4: hal4delta (deletion, cell growth assay) PMID:37787768
- hem3: hem3delta (deletion, cell growth assay) PMID:37787768
- hfl1: hfl1delta (deletion, cell growth assay) PMID:37787768
- hhf1: hhf1delta (deletion, cell growth assay) PMID:37787768
- hhp1: hhp1delta (deletion, cell growth assay) PMID:37787768
- hhy1: hhy1delta (deletion, cell growth assay) PMID:37787768
- hip1: hip1delta (deletion, cell growth assay) PMID:37787768
- hip4: hip4delta (deletion, cell growth assay) PMID:37787768
- his2: his2delta (deletion, cell growth assay) PMID:37787768
- his5: his5delta (deletion, cell growth assay) PMID:37787768
- hit1: hit1delta (deletion, cell growth assay) PMID:37787768
- hmo1: hmo1delta (deletion, cell growth assay) PMID:37787768
- hmt1: hmt1+ (wild_type, Overexpression, cell growth assay) PMID:9016341
- hot13 (protein TIM chaperone): hot13delta (deletion, cell growth assay) PMID:37787768
- hrb1 (RNA-binding and mRNA export factor): hrb1delta (deletion, cell growth assay) PMID:37787768
- hrd1: hrd1delta (deletion, cell growth assay) PMID:37787768
- hrd3: hrd3delta (deletion, cell growth assay) PMID:37787768
- hri2: hri2delta (deletion, cell growth assay) PMID:37787768
- hrp1: hrp1delta (deletion, cell growth assay) PMID:37787768
- hry1 (cation-binding HHE domain-containing protein): hry1delta (deletion, cell growth assay) PMID:37787768
- hse1: hse1delta (deletion, cell growth assay) PMID:37787768
- hst2: hst2delta (deletion, cell growth assay) PMID:37787768
- hst4: hst4delta (deletion, cell growth assay) PMID:37787768
- htr12: htr12delta (deletion, cell growth assay) PMID:37787768
- hul5: hul5delta (deletion, cell growth assay) PMID:37787768
- hut1: hut1delta (deletion, cell growth assay) PMID:37787768
- hva22: hva22delta (deletion, cell growth assay) PMID:37787768
- hxk1: hxk1delta (deletion, cell growth assay) PMID:37787768
- iec5: iec5delta (deletion, cell growth assay) PMID:37787768
- imt1: imt1delta (deletion, cell growth assay) PMID:37787768
- imt3 (mannosyltransferase Imt3): imt3delta (deletion, cell growth assay) PMID:37787768
- int6: int6+ (wild_type, Overexpression, cell growth assay) PMID:11071922
- ipk1: ipk1delta (deletion, cell growth assay) PMID:37787768
- ips1: ips1delta (deletion, cell growth assay) PMID:37787768
- irc20: irc20delta (deletion, cell growth assay) PMID:37787768
- isn1: isn1delta (deletion, cell growth assay) PMID:37787768
- isp4: isp4delta (deletion, cell growth assay) PMID:37787768
- isp6: isp6delta (deletion, cell growth assay) PMID:37787768
- iwr1: iwr1delta (deletion, cell growth assay) PMID:37787768
- jmj4: jmj4delta (deletion, cell growth assay) PMID:37787768
- kap111: kap111delta (deletion, cell growth assay) PMID:37787768
- kap123: kap123delta (deletion, cell growth assay) PMID:37787768
- kin1: kin1delta (deletion, cell growth assay) PMID:37787768
- klp3: klp3delta (deletion, cell growth assay) PMID:37787768
- knd1 (cullin-associated NEDD8-dissociated protein 1): knd1delta (deletion, cell growth assay) PMID:37787768
- laf1: laf1delta (deletion, cell growth assay) PMID:37787768
- laf2 (Clr6-associated factor 2 Laf2): laf2delta (deletion, cell growth assay) PMID:37787768
- lag1: lag1delta (deletion, cell growth assay) PMID:37787768
- ldb1: ldb1delta (deletion, cell growth assay) PMID:37787768
- lem2: lem2delta (deletion, cell growth assay) PMID:37787768
- leo1: leo1delta (deletion, cell growth assay) PMID:37787768
- loc1: loc1delta (deletion, cell growth assay) PMID:37787768
- lsc1 (Lsk1 associated cyclin): lsc1delta (deletion, cell growth assay) PMID:37787768
- lsg1: lsg1delta (deletion, cell growth assay) PMID:37787768
- lsk1: lsk1delta (deletion, cell growth assay) PMID:37787768
- ltv1 (ribosome biogenesis protein Ltv1): ltv1delta (deletion, cell growth assay) PMID:37787768
- lub1: lub1delta (deletion, cell growth assay) PMID:37787768
- lys9 (saccharopine dehydrogenase): lys9delta (deletion, cell growth assay) PMID:37787768
- maa1: maa1delta (deletion, cell growth assay) PMID:37787768
- mac1: mac1delta (deletion, cell growth assay) PMID:37787768
- mak3: mak3delta (deletion, cell growth assay) PMID:37787768
- mal3: mal3delta (deletion, cell growth assay) PMID:37787768
- mam4: mam4delta (deletion, cell growth assay) PMID:37787768
- mas5: mas5delta (deletion, cell growth assay) PMID:37787768
- mba1 (respiratory complex assembly protein): mba1delta (deletion, cell growth assay) PMID:37787768
- mbx1: mbx1delta (deletion, cell growth assay) PMID:37787768
- mca1: mca1delta (deletion, cell growth assay) PMID:37787768
- mcp7: mcp7delta (deletion, cell growth assay) PMID:37787768
- mde5: mde5delta (deletion, cell growth assay) PMID:37787768
- mdh1: mdh1delta (deletion, cell growth assay) PMID:37787768

Phenotype: resistance to cadmium
An increased chemical resistance phenotype observed in the vegetative growth phase of the life cycle in which cells grow in the presence of a higher concentration of cadmium ions than normal.
Identifier: FYPO:0000763
Synonyms: resistance to cadmium during vegetative growth; resistance to cadmium ion; resistance to cadmium ions; resistant to cadmium
Parent terms: is a increased resistance to chemical during vegetative growth
